# cell junction

Organism: Bos taurus
Source: Gene Ontology annotations
Aspect: cellular component
Further genes annotated only to more specific terms: 1340
Evidence codes: IBA biological aspect of ancestor; IEA electronic annotation; ISS sequence or structural similarity

A cellular component that forms a specialized region of connection between two or more cells, or between a cell and the extracellular matrix, or between two membrane-bound components of a cell, such as flagella.

Genes annotated directly (8):
- BBLN (bublin coiled coil protein): located in, ISS; IEA
- CDH2 (cadherin 2): located in, ISS
- CLDN1 (claudin 1): part of, IEA
- CTNNB1 (catenin beta 1): located in, ISS
- DNM2 (dynamin 2): located in, ISS
- FER (FER tyrosine kinase): colocalizes with, IEA
- GJA1 (gap junction protein alpha 1): located in, ISS; IEA
- RAP1A (RAP1A, member of RAS oncogene family): located in, ISS; IEA

Genes annotated directly: is active in, IBA (12):
- ACTN1 (actinin alpha 1)
- ACTN2 (actinin alpha 2)
- ACTN3 (actinin alpha 3)
- ACTN4 (actinin alpha 4)
- EPPK1 (epiplakin 1)
- IGSF21 (immunoglobin superfamily member 21)
- P2RX6 (purinergic receptor P2X 6)
- PTPN5 (protein tyrosine phosphatase non-receptor type 5)
- SCHIP1 (schwannomin interacting protein 1)
- SPTA1 (spectrin alpha, erythrocytic 1)
- SPTB (spectrin beta, erythrocytic)
- SPTBN4 (spectrin beta, non-erythrocytic 4)

Genes annotated directly: located in, IEA (88):
A0A3Q1M3R3, ABCA7, ADD1, ADGRB1, AGER, AMOT, APC, ARHGAP21, ARVCF, ATP23, BMPR2, CASK, CDC42SE1, CDH6, CGNL1, CHRM1, CHRM4, CHRM5, CLCA2, CLDN11, CLDN19, CLDN3, CLDN7, CLDN9, CLMP,
CRB2, CRB3, CTNND2, DLG2, DLG4, DLG5, DSG1, DSG3, DSP, EGFR, EPB41L2, EPB41L3, ERBIN, F11R, FBLIM1, FERMT1, GID8, GJB3, GJB4, GJB6, HMCN1, HMCN2, IQGAP1, ITGA5, ITGB4,
JUP, KDF1, KDR, LAMA1, LIMK1, LNX1, LSR, MAGI3, MFAP3L, NEU1, NHSL3, NLGN3, P2RX4, PAK4, PARD3, PARD3B, PCDH1, PCDH7, PKP4, PLEKHA7, PLEKHG6, POPDC1, PTK2B, PTPRJ, SCRIB,
SLC2A12, SLC7A2, SLC9A2, SLCO4A1, SMAGP, SRC, STRN, TJP3, TP53BP2, VASP, WDR1, XIRP1, XIRP2

Genes annotated directly: located in, IEA; ISS (4):
- AMOTL2 (angiomotin like 2)
- CDH1 (cadherin 1)
- CDH5 (cadherin 5)
- TBC1D2 (TBC1 domain family member 2)

Identifier: GO:0030054
Parent terms: is a cellular anatomical structure
Child terms with annotated genes: synapse (1017); anchoring junction (493)
